UBE2J2
Homo sapiens, Harmonizome dataset Pathway Commons Protein-Protein Interactions

ubiquitin-conjugating enzyme E2, J2. The modification of proteins with ubiquitin is an important cellular mechanism for targeting abnormal or short-lived proteins for degradation. Ubiquitination involves at least three classes of enzymes: ubiquitin-activating enzymes, or E1s, ubiquitin-conjugating enzymes, or E2s, and ubiquitin-protein ligases, or E3s. This gene encodes a member of the E2 ubiquitin-conjugating enzyme family. This enzyme is located in the membrane of the endoplasmic reticulum. Multiple alternatively spliced transcript variants have been found for this gene, but the full-length nature of some variants has not been defined. [provided by RefSeq, Jul 2008] (NCBI Entrez Gene Database, 118424)

Link: http://www.ncbi.nlm.nih.gov/gene/118424
Set type: interacting protein
Association: protein-protein associations from low-throughput or high-throughput protein-protein interaction data
Measurement: association by data aggregation

Genes (14):
- ATP13A2 (ATPase cation transporting 13A2)
- GPR37 (G protein-coupled receptor 37)
- HERC4 (HECT and RLD domain containing E3 ubiquitin protein ligase 4)
- ITCH (itchy E3 ubiquitin protein ligase)
- MGRN1 (mahogunin ring finger 1)
- NEDD4L (NEDD4 like E3 ubiquitin protein ligase)
- PDE4DIP (phosphodiesterase 4D interacting protein)
- PRKN (parkin RBR E3 ubiquitin protein ligase)
- RNF10 (ring finger protein 10)
- TRIM25 (tripartite motif containing 25)
- UBC (ubiquitin C)
- UBE2G2 (ubiquitin conjugating enzyme E2 G2)
- WWP2 (WW domain containing E3 ubiquitin protein ligase 2)
- XIAP (X-linked inhibitor of apoptosis)
